# Neutrophil, Undefined, Pancreatic Ductal Adenocarcinoma

Organism: Homo sapiens
Source: CellMarker 2.0
Tissue: Undefined
Condition: Pancreatic Ductal Adenocarcinoma

Marker genes (1):
- ANPEP (alanyl aminopeptidase, membrane): reported as CD13; review (PMID 30898857)

Cell Ontology: CL:0000775
Papers: Neutrophil plasticity in the tumor microenvironment. Blood 2019 (PMID 30898857)
